Organism: Homo sapiens
Source: Rat Genome Database disease ontology annotations
Evidence codes: EXP inferred from experiment; IAGP association of genotype and phenotype; IDA direct assay; IEA electronic annotation; IEP expression pattern; IMP mutant phenotype; ISO sequence orthology; ISS sequence or structural similarity

Genes annotated directly (244):
- MIR34C: IEP PMID:21558425
- TGM6: IAGP from ClinVar PMID:22162184; IAGP from ClinVar PMID:25741868
- RPL23A: EXP from CTD PMID:18353766
- ADARB2: EXP from CTD PMID:25475535
- MIR301A: IEP PMID:22003392
- MAOA: EXP from CTD PMID:17449559
- HSPA4: ISO PMID:22186119
- NAT2: susceptibility, IAGP PMID:9343502
- CEACAM6: EXP from CTD PMID:25475535
- DDR2 (discoidin domain receptor tyrosine kinase 2): treatment, ISO PMID:28863860
- MIR106A (microRNA 106a): IEP PMID:25553963
- CAST: IAGP PMID:20127884; IEP PMID:10722997
- AXIN2: ameliorates, ISO PMID:31078578
- MIR1-2: IEP PMID:21295623
- TARDBP: IAGP PMID:21667065; IEP PMID:20551689
- DNM1L: EXP from CTD PMID:28215578
- CRIPTO: treatment, ISO PMID:20641036
- CHRNB3 (cholinergic receptor nicotinic beta 3 subunit): susceptibility, IAGP PMID:24731518
- DRD3: IEP PMID:10495037 | severity, IEP PMID:8618685
- NGF: EXP from CTD PMID:19276553
- CREB1: IDA PMID:25583483
- GRK5: IEP PMID:17125886; ISO PMID:17996024
- GRK2: ISO PMID:17996024
- FBP1: EXP from CTD PMID:18353766
- CYP1A1: susceptibility, IAGP PMID:8872868
- AKT1: IAGP PMID:18395980; IEP PMID:19800394
- HBG1: EXP from CTD PMID:25475535
- MIR21: ISO PMID:32326590
- MTHFR: EXP from CTD PMID:30726997
- NCAPG2: EXP from CTD PMID:25475535
- LRRK2 (leucine rich repeat kinase 2): EXP from CTD PMID:17388990; IAGP from ClinVar PMID:15541309; IAGP PMID:20669305; 9 more | susceptibility, IAGP PMID:21159540
- COL19A1 (collagen type XIX alpha 1 chain): EXP from CTD PMID:25475535
- BAG5: EXP from CTD PMID:28348719
- HTT: IMP PMID:26192120
- HBB: IEP PMID:24333691
- CNTNAP2: EXP from CTD PMID:25475535
- TFAM: ISS from MouseDO | susceptibility, IAGP PMID:19925850
- ESR2: onset, IAGP PMID:15219649
- TH: EXP from CTD PMID:30236862; IEP PMID:15857400; IMP PMID:9853519; 4 more
- MIR210: ISO PMID:32326590
- NTSR1: IEP PMID:7700529
- VDAC1: IEP PMID:24825319
- DBH: IEP PMID:19276553 | susceptibility, IAGP PMID:14991826
- GRM5: disease progression, ISO PMID:33571554
- DRD5: IEP PMID:10495037
- GSTA4: EXP from CTD PMID:16510128; ISO PMID:20964710
- NOS1: EXP from CTD PMID:26383258; IAGP PMID:11809160; IEP PMID:11020342
- MAPT-AS1: susceptibility, IAGP PMID:22221882
- SLC30A10: EXP from CTD PMID:25149416
- GRK3: ISO PMID:17996024
- PHACTR2: IAGP PMID:19429005
- MAPK1: IDA PMID:25583483
- ALDH2: EXP from CTD PMID:24491970
- NECTIN2: EXP from CTD PMID:25475535
- HFE: EXP from CTD PMID:16824219
- AIF1: EXP from CTD PMID:19276553
- GRK6: IMP PMID:22090514; ISO PMID:17996024
- SOD1: EXP from CTD PMID:16353238 | treatment, IMP PMID:16353238
- HSPD1: ISO PMID:23943523
- NDUFS1: onset, ISO PMID:21196577
- INS (insulin): EXP from CTD PMID:19276553
- PRKN: EXP from CTD PMID:12588799; IAGP PMID:12629236; IAGP PMID:25639775; 4 more | treatment, IMP PMID:16914382; ISO PMID:28526446; ISO PMID:28583715
- MT-ATP6: susceptibility, IAGP PMID:12618962
- PINK1: EXP from CTD PMID:17010972; IAGP PMID:25639775; IAGP PMID:26223426; 2 more
- FEZ1: ISO PMID:23888906
- DRAXIN: EXP from CTD PMID:25475535
- GDNF: EXP from CTD PMID:11031079; IEP PMID:16644101
- PARP1: susceptibility, IAGP PMID:17362997
- HTR1A: ISO PMID:20508280
- GSK3B: treatment, ISO PMID:23094836
- BDNF: EXP from CTD PMID:19276553; IEP PMID:10208589; IEA from GAD PMID:15118671
- EN1: IAGP PMID:19345444; ISS from MouseDO
- EGF: disease progression, IEP PMID:21520231
- FASLG: IEP PMID:11054182; ISO PMID:17959308
- NDUFB8: IEP PMID:26605748
- MAP3K5: EXP from CTD PMID:21815648
- DNAJC13: IAGP PMID:25701813
- FCER2: EXP from CTD PMID:25475535
- RPS8: EXP from CTD PMID:18353766
- TNR: IAGP from ClinVar PMID:26122175; IAGP from ClinVar PMID:26595808
- TBP: IAGP from ClinVar PMID:24033266; IAGP from ClinVar PMID:25741868
- PLXNA1: IAGP from ClinVar PMID:25741868
- HLA-DRB1: IAGP PMID:20462916
- PPP1R9B: ISO PMID:18372251
- SYNJ1: IAGP PMID:25639775
- HMGCR: IMP PMID:18184918
- TNK2: IAGP from ClinVar PMID:23686771; IAGP from ClinVar PMID:25741868; IAGP from ClinVar PMID:26595808
- MT-ND2 (mitochondrially encoded NADH dehydrogenase 2): IAGP PMID:10737123; IAGP PMID:8723226
- PITX3: ISO PMID:18573342; ISS from MouseDO
- TNFRSF1B (TNF receptor superfamily member 1B): ISO PMID:19780901
- GSTM1: EXP from CTD PMID:17449559 | onset, IAGP PMID:10720475 | susceptibility, IAGP PMID:17403576
- HLA-DRB5: EXP from CTD PMID:27713094
- MAP2: EXP from CTD PMID:30236862
- NEDD8: IEP PMID:12533840
- MT-TT: IAGP from ClinVar PMID:10369889
- PENK: ISO PMID:11501038
- HSF1: ISO PMID:24296154 | treatment, ISO PMID:24852355
- CP: EXP from CTD PMID:19159062
- HLA-DRA: EXP from CTD PMID:20711177 | onset, IAGP PMID:20711177
- GAK: EXP from CTD PMID:20711177
- LPCAT1: IEP PMID:35108590
- APAF1: IEP PMID:24835407
- HSPA1A: EXP from CTD PMID:15585408
- EGFR: IEP PMID:15857400
- BSN: IAGP from ClinVar PMID:25741868
- EDN1: EXP from CTD PMID:19276553
- GJC2: treatment, ISO PMID:21561882
- S100B: ISO PMID:21725169
- SRRM2: IEP PMID:20161708
- NEAT1: EXP from CTD PMID:38636570
- SNCB: IEP PMID:10557341 | onset, IAGP PMID:17556099
- MAPT: EXP from CTD PMID:19915575; IAGP from ClinVar PMID:10514099; IAGP PMID:18162161; 3 more | susceptibility, IAGP PMID:22221882
- MTA1: EXP from CTD PMID:27044752
- NDUFV2: susceptibility, IAGP PMID:9570948
- HCN3: ISO PMID:19320057
- SNCG: IEP PMID:10557341
- DRD1 (dopamine receptor D1): EXP from CTD PMID:8558425; ISO PMID:16365282 | treatment, ISO PMID:23041629
- SERPINF1: severity, IEP PMID:31593110
- GOPC (golgi associated PDZ and coiled-coil motif containing): disease progression, ISO PMID:33571554 | exacerbates, ISO PMID:33571554
- NOS2: ISO PMID:21970803
- AFDN: IEP PMID:23393160
- PTN: treatment, ISO PMID:19615368
- CYP2E1 (cytochrome P450 family 2 subfamily E member 1): EXP from CTD PMID:16510128
- VPS35: EXP from CTD PMID:25149416; IAGP PMID:25639775; IAGP PMID:25701813; 3 more
- AGTR1: IEP PMID:8666063
- EPHX1 (epoxide hydrolase 1): IAGP PMID:10720475
- GSTT1: IAGP PMID:10953187
- A2M: IEA from GAD PMID:15118671 | onset, IAGP PMID:12133586
- IGF2R (insulin like growth factor 2 receptor): EXP from CTD PMID:19276553
- IL1B: IAGP PMID:12070246; ISO PMID:23159314
- HMOX1: EXP from CTD PMID:21318773
- GFAP: EXP from CTD PMID:19276553
- MIR181C: EXP from CTD PMID:28770951
- OGG1: IEP PMID:15841414
- ACE: IEA from GAD PMID:15118671
- SEPTIN4: IEP PMID:12695511
- DLG1: ISO PMID:15703272
- ATXN2: IAGP from ClinVar
- TCN2: IMP PMID:20027219
- NOX1: ameliorates, ISO PMID:23077033
- VPS13C: IAGP from ClinVar PMID:25741868; IAGP from ClinVar PMID:26942284
- TRPM2: EXP from CTD PMID:27957685
- GRN: IEP PMID:23398167
- HNMT: IAGP PMID:17985251
- NR4A2: IAGP PMID:11914402; ISS from MouseDO
- GSTO1 (glutathione S-transferase omega 1): onset, IAGP PMID:14570706 | susceptibility, IAGP PMID:17194543
- SLC6A3: EXP from CTD PMID:16112329
- ACHE: IEP PMID:19474411
- NDUFS4: ISO PMID:21383081
- SLC18A2: EXP from CTD PMID:16112329; IEP PMID:16421508; ISO PMID:11463816; 2 more | resistance, IAGP PMID:16339215
- NGFR (nerve growth factor receptor): IEP PMID:8347330
- MAG: EXP from CTD PMID:19276553
- CCN2: ISO PMID:19463894
- RAB32: EXP from CTD PMID:38858457
- FBXO7: IAGP PMID:26223426
- VDR: onset, IAGP PMID:21309754
- GDF5: ISO PMID:24373993 | treatment, IDA PMID:22436046
- APOA1: IEP PMID:20085559
- TNF: EXP from CTD PMID:21318773
- NEFL: IEP PMID:29391125
- ERBB2: IEP PMID:15857400
- NQO1: EXP from CTD PMID:17188257
- SNCAIP: IAGP from ClinVar; IAGP from ClinVar PMID:25741868; IAGP from ClinVar PMID:28492532
- HSPA8: IEP PMID:20697033; IMP PMID:18704197; ISO PMID:17241115
- IGF1R (insulin like growth factor 1 receptor): EXP from CTD PMID:19276553; IEP PMID:19276553; ISO PMID:19703168
- VIP: IEP PMID:19476518
- SDHA: IEP PMID:26605748
- EPO: treatment, IMP PMID:19727138
- PPP2CA: IEP PMID:24395787
- GBA1: EXP from CTD PMID:20947659; IAGP from ClinVar PMID:10079102; IAGP from ClinVar PMID:10796875; 9 more | onset, IAGP PMID:20528910
- LEP: treatment, ISO PMID:17895242
- DBN1: treatment, ISO PMID:23241013
- ADH1C: IAGP from ClinVar
- NANOG: treatment, ISO PMID:24954161
- TCL1B: EXP from CTD PMID:25475535
- OPTN: ISO PMID:27473339
- ABL1: IEP PMID:20823226; ISO PMID:24412932
- MIR19B1: IEP PMID:22003392
- ATM: IDA PMID:20502937
- HSPA9: EXP from CTD PMID:16565515; IAGP PMID:19657588; IAGP PMID:20817635; 1 more | disease progression, IDA PMID:18219256
- MIR34B (microRNA 34b): IEP PMID:21558425
- ATP13A2 (ATPase cation transporting 13A2): EXP from CTD PMID:23628791; IAGP PMID:26223426
- ARPC3: treatment, ISO PMID:20713051
- PPARGC1A: EXP from CTD PMID:30236862; IEP PMID:21376232; ISS from MouseDO | onset, IAGP PMID:21595954
- GSTP1: EXP from CTD PMID:17190945; IAGP PMID:9802272
- L1CAM: ISO PMID:19995872
- MTRR: susceptibility, IAGP PMID:21070756
- PTGIS: treatment, IMP PMID:23691265
- B2M: IEP PMID:7605592
- KLK6: IAGP PMID:12928483
- IGF2: EXP from CTD PMID:19276553; IEP PMID:19276553
- MAOB: EXP from CTD PMID:21318773; IAGP PMID:9129714; ISO PMID:17417741
- CRH: IEP PMID:3502064
- EIF2AK2: IDA PMID:15567511
- NR4A1: treatment, ISO PMID:29530712
- GSTO2: onset, IAGP PMID:14570706 | susceptibility, IAGP PMID:17194543
- DRD2: EXP from CTD PMID:8558425; ISO PMID:18289173; ISS from MouseDO
- DDC: EXP from CTD PMID:11445284; IMP PMID:9853519; ISO PMID:12703659; 1 more
- INSR: EXP from CTD PMID:19276553
- APOE: IEP PMID:21907175
- SLC11A2: IAGP PMID:21777657; IEP PMID:19011085
- HGF: EXP from CTD PMID:16791285
- PARK7: EXP from CTD PMID:15784737; IAGP PMID:23766857; ISO PMID:24157858 | onset, IAGP PMID:12851414
- FGB (fibrinogen beta chain): EXP from CTD PMID:23233872
- DDIT4: EXP from CTD PMID:17005863
- FAS: IEP PMID:11054182
- ABCB1 (ATP binding cassette subfamily B member 1): EXP from CTD PMID:20558393
- PLA2G6: IAGP from ClinVar PMID:18414213; IAGP from ClinVar PMID:25741868 | onset, IAGP PMID:20938027
- SOD2: EXP from CTD PMID:17188257 | susceptibility, ISO PMID:11161607
- CASP3: treatment, IDA PMID:16505307
- MIR132: IEP PMID:25553963
- MT-ND1 (mitochondrially encoded NADH dehydrogenase 1): IAGP PMID:11022854; IEP PMID:11506395
- SEPTIN14: susceptibility, IAGP PMID:27115672
- CYP2D6: EXP from CTD PMID:14991823
- MIR29B1: IEP PMID:22003392
- ANG: IAGP PMID:22190368
- POLG: IAGP PMID:15351195; IAGP PMID:23865558 | onset, IAGP PMID:16634032
- MAPK3: IDA PMID:25583483
- NDUFA13: IEP PMID:26605748
- TMEM230: EXP from CTD PMID:27270108
- ENO2: EXP from CTD PMID:30236862
- CRP: IEP PMID:22426659
- SLC2A14 (solute carrier family 2 member 14): EXP from CTD PMID:25475535
- MIR22: IEP PMID:21295623
- BST1: EXP from CTD PMID:19915576
- CASP9: IDA PMID:16505307
- RPL14: EXP from CTD PMID:18353766
- GPR37: IEP PMID:14991825
- MT-ND4: IAGP PMID:10737123
- KCNJ4: EXP from CTD PMID:18619942
- IL6: EXP from CTD PMID:21318773
- MT-ND3: IAGP PMID:15975594; ISO PMID:21291942; ISO PMID:21484267
- SNCA: EXP from CTD PMID:11535288; IAGP from ClinVar; IAGP from ClinVar PMID:25393002; 10 more
- NQO2: susceptibility, IAGP PMID:18314446
- SLC38A2 (solute carrier family 38 member 2): EXP from CTD PMID:35728354
- DLG4: ISO PMID:15703272
- ANXA5: IEP PMID:10584677
- MIR155: ISO PMID:32326590
- DNAJC6: IAGP PMID:25639775
- DEFA4: EXP from CTD PMID:25475535
- HTRA2: IAGP PMID:15961413; IAGP PMID:18401856; IAGP PMID:21338583; 3 more
- RPL6: EXP from CTD PMID:18353766
- MT-TP: IAGP from ClinVar PMID:31965079
- TALDO1: EXP from CTD PMID:23233872

Genes annotated directly: ISS from MouseDO (9):
- ATG7 (autophagy related 7)
- ADCY5 (adenylate cyclase 5)
- ADH7 (alcohol dehydrogenase 7 (class IV), mu or sigma polypeptide)
- RRN3 (RNA polymerase I transcription factor RRN3)
- SPR (sepiapterin reductase)
- KCNN2 (potassium calcium-activated channel subfamily N member 2)
- TWNK (twinkle mtDNA helicase)
- MINAR2 (membrane integral NOTCH2 associated receptor 2)
- COX10 (cytochrome c oxidase assembly factor heme A:farnesyltransferase COX10)

Shown not to apply (17):
- AKT1 : no association, IAGP PMID:21741444
- BDNF : no association, IAGP PMID:16565926
- CCK (cholecystokinin): no association, IAGP PMID:10668930
- CYP1A1 : no association, IAGP PMID:11484167; IAGP PMID:11793160
- EPHX1 : no association, IAGP PMID:11692079
- EPHX2 (epoxide hydrolase 2): no association, IAGP PMID:11692079
- GBA1 : no association, IAGP PMID:19945510
- GRK5 : no association, IAGP PMID:21184589
- GRN : no association, IAGP PMID:19473366
- GSTM1 : no association, IAGP PMID:10534244
- HNMT : no association, IAGP PMID:19773194
- HTRA2 : no association, IAGP PMID:18364387
- LRRK2 : no association, IAGP PMID:21483109
- MT-ND1 : no association, IAGP PMID:16784756
- PARP1 : no association, IAGP PMID:21767974
- PLA2G6 : no association, IAGP PMID:21368765
- TFAM : no association, IAGP PMID:17537576; IAGP PMID:18248889

Further genes annotated to more specific terms (28):
SLC39A14 GATA1 TRPM7 WARS2 RAB39B GIGYF2 GJB3 PINK1-AS VWA8 MT-ND6 PODXL MT-TK DNAJB6 MTFP1 PTPA TUBA8 GLUD2 PSAP ATXN8OS CACNA1G GAMT EIF4G1 FMC1 MT-ND5 UCHL1
CHCHD2 ATXN3 SPG11

Disease: Parkinson's disease
A synucleinopathy that has material basis in degeneration of the central nervous system that often impairs motor skills, speech, and other functions.
Identifier: DOID:14330
Synonyms: idiopathic Parkinson's disease; idiopathic Parkinson disease; Lewy Body Parkinson's Disease; Lewy Body Parkinson Disease; Paralysis Agitans; Parkinson disease
Parent terms: is a synucleinopathy; is a Parkinsonism
Child terms with annotated genes: late onset Parkinson's disease (25); early-onset Parkinson's disease (20); dopamine transporter deficiency syndrome (5); mitochondrial Parkinson's disease (5); amyotrophic lateral sclerosis-parkinsonism/dementia complex 1 (1); Parkinson's Disease 12 (1); Parkinson's Disease 13 (1); Parkinson's Disease 5 (3); Parkinson's Disease, X-Linked Dominant (1); Parkinson's Disease 26 (1); Parkinson's Disease 11 (1); Progressive Supranuclear Palsy Atypical (1)
